Organism: Mus musculus (genes given as human orthologs)
Source: Harmonizome dataset MPO Gene-Phenotype Associations
Set type: phenotype
Association: gene-phenotype associations from phenotyping studies of knockout mice
Measurement: association by various assays depending on phenotype

Genes (122):
DDX20, PFN1, EMG1, EOMES, RGS14, GMNN, ARPC3, TKT, PPM1B, NASP, CDK11A, CDC20, PCSK1, CTNNA1, RAD51, UBR3, DNAJC17, PSMC3, RPA1, TRRAP, KMT5A, CAPN2, ZNF830, RACGAP1, B3GNT5,
SKIL, ZNF335, DSC3, SNRNP200, LIMS1, MED21, AATF, CDC73, GNL3, PES1, TPM3, RPS19, TYR, MAPK8IP1, CDK8, HSBP1, SF3B1, AP1G1, SMN1, CHCHD3, FBXO5, RBBP8, CDH1, SALL4, SPOUT1,
PRPF19, INTS1, WDR36, ENDOG, GLI3, ODF2, PCNA, ERCC2, TTYH1, PSMC4, TMED10, FASN, CDK1, SNAP23, ECT2, CTTN, AP2M1, G2E3, CASP8AP2, CCNK, CCNT2, ARFGEF2, CDCA8, PDCD2, PNN,
FBL, RBM19, FEN1, BRK1, SEC24D, KLF5, UROS, PLK1, PLRG1, ESCO2, TIMM23, SMARCA4, KIT, AURKA, PCYT1A, PLCB3, GGN, TEAD4, POMT2, ATP6V0C, TUBG1, A1CF, TOPBP1, PLA2G3, ITGB1,
PIKFYVE, CHEK1, SRSF3, CAPN5, BIRC5, KMT2A, HNRNPL, EIF6, RPSA, RFX1, ACTR3, FAF1, DTL, DMAP1, TOP1, XAB2, EVX1, VCP, CDX2, PRKRA, NUP214, TAF8

Gene list: complete embryonic lethality before implantation
death of all organisms of a given genotype in a population between fertilization and implantation (Mus: E0 to less than E4.5) (Mammalian Phenotype Ontology, MP_0011094)
Link: http://www.informatics.jax.org/searches/Phat.cgi?id=MP:0011094
